# PMC9553902-LSA-2022-01643 TableS1.xlsx-Table S1A-Up Regulated Genes

Organism: Homo sapiens
Source: Enrichr library Rummagene signatures
Set type: gene sets mined from supplementary tables of open-access papers
Resource: https://rummagene.com/

Labelled up (698):
AACS, ABCB5, ABCD2, ABRAXAS1, ABTB1, ACBD4, ACER2, ACVR1C, ADAM19, ADAMTS10, ADAMTS13, ADAMTS17, ADAMTSL4, AFF3, AGAP2, AGGF1, AHRR, ALS2CL, AMDHD1, AMIGO1, AMPD2, AMT, ANGPTL6, ANKRD16, ANKRD49,
ANTXR1, AOC2, APOD, APOLD1, ARHGAP22, ARHGAP23, ARHGDIG, ARHGEF17, ARHGEF4, ARNT2, ARRDC1, ARRDC4, ARSG, ASAH2, ASB3, ASGR1, ASIC3, ASIC4, ASMT, ASPHD1, ASPHD2, ATF2, ATOH8, ATXN1, ATXN10,
AVPI1, B3GAT1, B4GALNT3, B4GALT6, BACH2, BAIAP3, BEX1, BEX2, BFSP1, BMF, BNC2, BOC, BRD3OS, BRMS1L, BTBD10, BTBD19, BTG1, C1GALT1C1, C1QTNF3, CABP1, CACNB4, CADM2, CALCOCO1, CALU, CAMK2N1,
CAMKK1, CAPN5, CARMIL3, CASP4, CASP5, CAV2, CBX1, CCDC102A, CCDC110, CCDC146, CCDC157, CCDC24, CCDC40, CCDC51, CCDC74A, CCDC74B, CCDC78, CCSER2, CDC42BPG, CDK14, CDK19, CDK8, CDKN2A, CDKN2B, CELF2,
CELF5, CEMIP2, CES3, CFAP263, CFAP65, CGREF1, CHL1, CLBA1, CLCN2, CLDN15, CLHC1, CLIP3, CNIH3, CNTF, CNTN4, COL14A1, COL16A1, COL4A1, COL5A3, COQ8A, CPB2, CPN1, CPNE7, CPT1B, CRADD,
CREB3L4, CREB5, CRLF1, CRY2, CRYAB, CSRP2, CUL7, CXCL16, CYB5R2, CYFIP2, CYP27B1, DACT3, DALRD3, DBN1, DDOST, DENND11, DENND2D, DENND6B, DEPP1, DESI2, DGKI, DHFR, DHFR2, DHODH, DLG4,
DLG5, DLX2, DLX4, DMTN, DNAJB5, DNM1, DOC2A, DOCK9, DOK1, DOK5, DOK6, DPY19L3, DQX1, DUSP4, DUSP6, DYRK4, ECE2, EDA2R, EDEM3, EEF1AKMT1, EEF2KMT, EFEMP2, EFNA1, EGFL8, EGR2,
EHD3, ELFN2, EMILIN1, ENOX1, ENTR1, EPAS1, EPB41L4A, EPN2, ERO1B, ETV1, EXTL1, F2RL1, FAM20C, FAM227B, FAM241A, FAM53A, FAM86B1, FAM86B2, FAM8A1, FAM90A1, FAM90A10, FAM90A12, FAM90A13, FAM90A14, FAM90A15,
FAM90A16, FAM90A17, FAM90A18, FAM90A19, FAM90A20, FAM90A22, FAM90A23, FAM90A24, FAM90A26, FAM90A27P, FAM90A2P, FAM90A5, FAM90A7, FAM90A8, FAM90A9, FAS, FAXC, FAXDC2, FBLN2, FBN1, FBXO44, FCRLB, FECH, FFAR3, FJX1,
FLNC, FNDC4, FOXO3, FRAT1, FSTL1, FYN, GAB3, GABRA5, GALNT10, GALNT14, GALNT6, GARNL3, GATA2, GATM, GDF11, GFRA1, GIT2, GJA1, GLB1L, GLB1L2, GLI2, GLIPR2, GLIS2, GNAZ, GNG10,
GNG5, GNG5B, GON7, GPR155, GPR161, GPR42, GPR75-ASB3, GRB14, GRIN2A, GSC, GSDME, GSTM2, GTF2IRD2, GTF2IRD2B, H2BC5, HAUS7, HDAC10, HDAC9, HECTD2, HEXD, HEXIM2, HINFP, HLA-DOA, HLA-DRB1, HLA-DRB3,
HLA-DRB4, HLA-DRB5, HLF, HMGA2, HOOK3, HOXA1, HOXB9, HR, HSD11B2, HSPB2, HYAL3, ICAM1, IDNK, IDUA, IFITM1, IFITM3, IFT20, IGFBP4, IGFBP5, IL17RD, IL18BP, INAFM2, INKA1, INPP5J, IQCH,
IRS1, ITGA7, ITGAX, ITIH5, ITLN1, ITLN2, ITPR2, ITPR3, JAK3, JMJD7-PLA2G4B, JMY, JPH3, KANK3, KAT2A, KCNH3, KCNIP2, KCNMB4, KDELR3, KHDRBS3, KHK, KIAA1217, KIF1A, KIF26B, KIF6, KLHL20,
KLHL8, KRAS, KRT23, KYAT1, LAMA4, LBH, LENG9, LHFPL6, LHX6, LIPA, LMNTD2, LMO2, LMO3, LMTK1, LOXL2, LOXL3, LPAR2, LPXN, LRGUK, LRP12, LRRC27, LRRC75B, LRRC8E, LTB4R, LY6G5B,
LYRM1, MAFB, MAGEE1, MAK16, MAML3, MAP2, MAP3K12, MAP3K2, MAP6D1, MAPK15, MAPK8IP1, MAPKAPK3, MAST1, MAST3, MATN2, MBLAC2, MBNL2, MBTD1, MCAM, MCOLN2, MDGA1, MDP1, MED8, MEF2C, MEGF6,
METTL27, MEX3A, MGLL, MIA, MLEC, MMACHC, MME, MMP11, MPG, MRAS, MRM1, MROH6, MRPS14, MRPS6, MST1, MST1L, MSX1, MXD4, MXRA8, MYH3, MYLK3, MYO15B, NADSYN1, NANOS1, NCKAP5,
NDRG1, NEK6, NEK7, NETO2, NHLRC4, NIFK, NKAIN1, NLE1, NLK, NLRP1, NMNAT2, NPDC1, NR1D2, NRAP, NRCAM, NRL, NT5E, NTN4, NTRK1, NUAK1, NUDT18, NUDT4, NUMBL, NUP37, OAS1,
ODAD4, OLFML2A, OSBPL5, OSBPL7, OSGEPL1, OXTR, P2RX7, PABPC1, PABPC3, PALD1, PALM2AKAP2, PARD3B, PARD6B, PARP11, PCOLCE, PCTP, PDGFRA, PDGFRL, PDZD7, PEA15, PEX11G, PGAM5, PGRMC2, PHF10, PHLDA1,
PHLDB1, PHTF2, PHYKPL, PIGS, PIGZ, PIK3R5, PIK3R6, PIP4K2A, PITPNC1, PKIA, PLA1A, PLA2G4B, PLAG1, PLAGL2, PLAT, PLCL1, PLEKHN1, PLIN4, PLXNA2, PMEPA1, PNMA2, PODXL, POGLUT1, POLR3E, POU4F1,
PPM1J, PPM1M, PPM1N, PPP1R13L, PRKAR1B, PRMT5, PROX1, PRPF31, PRR16, PRRG1, PSCA, PSMB8, PTCRA, PTGES, PTK2B, PTP4A3, PUM3, PUS1, PUS7, PXK, PXYLP1, PYGB, RAB20, RAB3A, RAB40A,
RAB40AL, RAB40B, RABEPK, RABL2A, RABL2B, RAP2B, RAPGEF4, RAPGEFL1, RASGEF1A, RASGRF1, RASSF2, RASSF3, RASSF4, RDH14, REEP2, RERG, RGCC, RGS10, RGS7, RHOBTB3, RHPN1, RIBC1, RINL, RIPK2, RNASET2,
RND3, RNF166, RNF207, RNF208, RNF215, RNFT2, RPS6KL1, RSKR, RTL5, RTL9, RUNDC3A, RUNX2, SALL2, SCAMP2, SCN4A, SEC14L5, SEC22C, SEC63, SELPLG, SEMA5A, SERPINA1, SERPINE2, SFRP1, SFT2D2, SH2D5,
SH3TC1, SHC2, SHF, SHFL, SLAIN1, SLC12A5, SLC18B1, SLC25A43, SLC27A1, SLC27A3, SLC29A3, SLC2A12, SLC33A1, SLC43A2, SLC5A3, SLC66A3, SLC6A6, SLC9A7, SLC9A9, SLFN5, SLMAP, SLX1A, SLX1B, SMARCB1, SMTNL2,
SNAPC1, SNCB, SOX8, SOX9, SP4, SPAST, SPATA6, SPRY1, SPRY4, SRGAP3, SRPX2, SSB, SSC4D, ST3GAL1, ST8SIA1, STARD4, STAT6, SUFU, SULT1A1, SULT1A2, SULT1A3, SULT1A4, SYNPO, TATDN1, TBX19,
TCEAL9, TCP11L2, TEX22, TFAP2C, TGM2, THG1L, TIMP3, TLL2, TM7SF2, TMC1, TMC8, TMED3, TMEM182, TMEM266, TMEM50B, TMEM59L, TMEM63C, TMEM81, TMEM86A, TMIE, TMOD2, TNFSF4, TNRC6C, TOB1, TPST1,
TRIM43, TRIM43B, TRIM46, TRIM49, TRIM49B, TRIM49C, TRIM49D1, TRIM49D2, TRIM51, TRIM51G, TRIM62, TRIM64, TRIM64B, TRIM64C, TRIM77, TRNP1, TRO, TRPT1, TSC22D1, TSEN2, TSNAX, TSPAN14, TSPAN7, TSSK6, TTLL1,
TUB, TXLNG, TXNDC5, UBALD2, UBIAD1, UNC5B, USP43, VASH2, VAV3, WASF1, WASHC3, WDR27, WFDC1, WWC1, WWTR1, XXYLT1, ZBTB12, ZBTB47, ZBTB8B, ZCWPW1, ZDHHC11, ZDHHC11B, ZFHX2, ZFTA, ZHX2,
ZNF117, ZNF221, ZNF276, ZNF284, ZNF32, ZNF483, ZNF490, ZNF511, ZNF595, ZNF653, ZNF708, ZNF716, ZNF718, ZNF726, ZNF728, ZNF732, ZNF8, ZNF90, ZNG1A, ZNG1B, ZNG1C, ZNG1E, ZNG1F

Study: PMC9553902
